Organism: Homo sapiens
Source: ChEA3, ARCHS4 co-expression library
Content: the 300 genes whose expression follows the factor's most closely across public RNA-seq samples

Co-expressed genes (300):
SPP2, OR5V1, SYNJ2BP, KIR3DX1, FNBP1P1, CA5A, ZNF774, PKD1L2, ZNF556, ZNF793, FAM221A, ZBTB8B, MOCS3, CARD14, FAM228B, ADAMTSL3, ZNF891, CCDC122, MCF2L2, ZNF713, PCDHA4, TCF23, MPV17L, AP4S1, USP8,
MTND2P12, TSLIG3C, HERC2P8, HERC2P5, HCAR1, ASB3, ACOT11, WTIP, TMEM212, CFAP69, HTN1, CDK10, TRIM73, GTF2IRD2, OLA1P3, TLCD2, ZNF431, ELOCP33, LRRC59, UQCC3, OR7D2, ZNF382, RILPL1, NPFFR1, ZNF8,
ZNF445, SLC35E3, KCNV1, CFAP221, HDGF, ZNF562, TBC1D8B, ERCC4, INTU, ORC4, RPAP2, SPATA6L, ZNF716, PPP5D1P, U2AF2, USHBP1, ZNF665, WDPCP, BCAS4, ZNF674, ZNF506, ZNF37BP, APH1A, GANAB, ZBTB8A,
ACBD7, CCL28, PDE12, LRRC57, ODF2L, CLN5, SHISA9, AGO3, NUGGC, ZNF554, SPIRE2, FSIP2, MORN3, ZNF785, HELB, CNKSR3, SZRD1, CYSLTR1, ABCA9, TCEANC2, ZNF850, P4HB, KCNB1, PRPF19, GNRHR2,
MYLK3, EIF4G1, FRK, KCTD19, PLA2G4C, IZUMO2, TRAF7, GALR1, TMEM266, TIGD1, PSPN, FAM227A, ZNF320, EPB41L4A, C2CD3, NMNAT1, TMEM105, RPS6KA5, MIPOL1, GRAMD4P3, ATP1A4, DMAC2L, ASPA, C5AR2, CATSPERG,
MYCBPAP, FGF13, LHFPL5, ZNF519, FAM9B, INO80C, SFT2D2, ZNF814, GPR137C, LINC02210, MRPS17P1, KIF6, NXNL2, MBD5, NACC1, GTF2IP7, SDF4, EFCAB12, TRMT9B, GK5, ZNF829, GABPB2, GYG2P1, P2RX5-TAX1BP3, POLN,
STMND1, SEC61A1, TCAF2, CA5B, LPAL2, ZNF383, ADGRD2, ZNF273, ASTN2, CCDC125, CCDC30, ZSCAN30, YKT6, MDM4, CENPB, CFAP92, RNFT2, TOGARAM2, CGAS, GEMIN6, PES1, CDKL5, TMEM192, MGAT4C, ZNF471,
SCAI, PCBD2, ZNF26, EIF4H, PKM, SLC14A2, SLFN12L, MTO1, SLC9A4, FOXL2NB, NELFB, LRRN4CL, TMC2, RAD23B, RAB35, MOGAT3, KIAA1328, HINFP, LRIG2, MOGS, TEX9, MGAT4B, HDLBP, METTL21A, ZNF264,
SLC25A16, IDO2, MAGI2, ATP9B, IRAK1, DRC8, ZNF70, PDCD6IPP2, CAPNS1, IGFL4, NIBAN3, HNRNPA1P54, RGPD5, ZNF667, RAB1B, CYP27C1, UPF1, TMEM78, SH2D3A, CHRNA7, GLB1L3, AKR1B15, TRIM72, NOS1, ABCC9,
PCDHB1, PTPA, CYB5R5, FLII, CCDC169, GNB2, F2RL3, PRR19, USP5, PRKCSH, ZBTB25, TPH2, PCDHGA6, HSP90AB7P, KPNA5, RAB5C, GADL1, OPRD1, CNR2, TMED9, SUZ12P1, ISY1-RAB43, PLEKHD1, ADAM32, PTGES3L,
SLC39A7, EFCAB6, TMEM213, TERB1, ZDHHC5, NEDD4, EIF5A, ZDHHC15, PCDHA9, OPA3, FBXO15, LDHAL6CP, POU5F2, ZNF675, EPPIN, VARS1, BAG6, EYS, AMD1P4, DAPK2, HYKK, SLC26A8, NOP9, ZNF101, CCDC144A,
ACTN4, ZNF99, XPNPEP3, PDZD7, RPL8, PEAK1, PGBD4, TMEM182, WDR1, LRRC74B, SMG5, ZNF670-ZNF695, ZFP14, NFE2L1, TSPAN10, SMIM31, ZNF37A, RPL12, CRYBB2P1, HNRNPL, CLUH, ZNF605, CFAP54, FBXL20, ZNF66

Transcription factor: ZNF154 (zinc finger protein 154)
